PD230001
Homo sapiens, Probes & Drugs

Targets (8):
- GAA (alpha glucosidase): biochemical pActivity 4.95
- LAP (Laryngeal adductor paralysis): biochemical pActivity 4.71
- MAPK1 (mitogen-activated protein kinase 1): biochemical pActivity 4.9
- NPC1 (NPC intracellular cholesterol transporter 1): biochemical pActivity 5.7
- RAB9A (RAB9A, member RAS oncogene family): biochemical pActivity 5.75
- RORC (RAR related orphan receptor C): biochemical pActivity 5.2
- SMN1 (survival of motor neuron 1, telomeric): biochemical pActivity 4.9
- STAT3 (signal transducer and activator of transcription 3): cellular pActivity 5.34
